PMC6369536-LSA-2018-00228 TableS4.xlsx-Summary aKG Effect DEG Lists-143B RMA Process 190 DEGs Included Exclusively In Up Rho 0 Rho Rescued
Homo sapiens, Enrichr library Rummagene signatures

Study: PMC6369536
Set type: gene sets mined from supplementary tables of open-access papers
Resource: https://rummagene.com/

Labelled up (189):
ACOX2 AGFG2 AKR7A2 AKR7A3 AKR7L ALS2 ANGPT1 AOX1 ARHGAP11A ARHGEF26 ASF1B ATOH8 BAG2 BCOR BIRC5 BORA BRCA1 CBX2 CCDC15 CCND3 CCSER2 CDCA2 CDCA3 CDCA5 CDCA8
CDCP1 CENPI CENPW CHAC2 COX5A CRTAP CYB5R3 DGKE DHTKD1 DLD DLX1 DPYD DTL EBAG9 ELOF1 ESCO2 ESX1 EXO1 FAH FAM174C FAM43B FBXO5 FCRLB FGF9 FOXF1
GDF11 GGCX GIMAP4 GINS4 GLUL GMNN GPR107 HIRIP3 HNRNPF HNRNPU HOPX HPDL HSPB1 HSPD1 HSPH1 IL24 IRX1 ISG20L2 ITPRIPL1 KBTBD7 KIF18A KIF20A KIF20B KIF2C KITLG
KLHL29 LCTL LETM2 LLPH LPAR3 LSM7 MAD2L1 MAGEA1 MAGEA10 MAGEA11 MAGEA12 MAGEA2 MAGEA2B MAGEA3 MAGEA4 MAGEA6 MAGEA8 MAGEA9 MAGEA9B MANEAL MAP3K12 MCAM MEPCE METTL13 MICOS13
MKI67 MLX MMACHC MRPL35 MRPL4 MRPL41 MRPS34 MSRA MTFR2 NALF2 NAP1L3 NAPA NDUFA11 NDUFB10 NLRP3 NSDHL ORC1 OXCT1 PA2G4 PAG1 PANK2 PCDH9 PDE12 PDS5A PFDN6
PHB1 PHLDA2 PIK3R1 PLD6 PLPBP PLPP3 PNPO POLA2 POLD3 POLE3 POLR2L POLR3K PPP2CA PRR9 PSMC3 PTK7 RBM14 RBM14-RBM4 RERE RGS4 RMND5B RNASEH2B RNF113A RRP36 RSPO2
RUNX1T1 SAXO6 SERTAD4 SFXN4 SH3TC2 SHLD1 SKP2 SLC35G1 SLC4A4 SNRNP25 SOX13 SPATS2 SPC24 ST6GALNAC4 SUFU SUV39H1 SVIP TACO1 TBC1D30 TCEA1 TFAP2A TICRR TIMM8A TIMM8B TMCO6
TRAPPC4 TTPA TUFM UBE2L3 UBE2L5 XPNPEP3 ZNF107 ZNF208 ZNF367 ZNF729 ZNF878 ZNF91 ZNF99 ZNHIT1
